Relations of Homo sapiens SLCO1B1 in MSigDB transcription factor motif sets, through Pathway Commons

SLCO1B1 has its expression controlled by HNF1A; STAT5A; STAT5B.